Organism: Rattus norvegicus
Source: Rat Genome Database disease ontology annotations
Evidence codes: ISO sequence orthology

Genes annotated directly (8):
- Abcb1a (ATP binding cassette subfamily B member 1A): ISO from CTD PMID:12082591
- Col4a1 (collagen type IV alpha 1 chain): ISO from ClinVar PMID:25741868
- Gnas (GNAS complex locus): susceptibility, ISO PMID:11910300
- Gnb3 (G protein subunit beta 3): susceptibility, ISO PMID:11910300
- mt-Nd2 (NADH dehydrogenase 2, mitochondrial): ISO PMID:10449650
- Oprd1 (opioid receptor, delta 1): ISO from CTD PMID:2981652
- Oprm1 (opioid receptor, mu 1): ISO from CTD PMID:2981652
- Vcp (valosin-containing protein): ISO from ClinVar PMID:28492532

Further genes annotated to more specific terms (3):
- Cyb561 (cytochrome b-561)
- Hspa5 (heat shock protein family A (Hsp70) member 5)
- Dbh (dopamine beta-hydroxylase)

Disease: Orthostatic Hypotension
A significant drop in BLOOD PRESSURE after assuming a standing position. Orthostatic hypotension is a finding, and defined as a 20-mm Hg decrease in systolic pressure or a 10-mm Hg decrease in diastolic pressure 3 minutes after the person has risen from supine to standing. Symptoms generally include DIZZINESS, blurred vision, and SYNCOPE.
Identifier: DOID:9005950
Synonyms: postural hypotension
Parent terms: is a Orthostatic Intolerance; is a Hypotension
Child terms with annotated genes: dopamine beta-hydroxylase deficiency (2); Orthostatic Hypotension 2 (1)
